Organism: Canis lupus familiaris
Source: Gene Ontology annotations
Aspect: biological process
Evidence codes: IEA electronic annotation

Genes annotated directly (1):
- KAT7 (lysine acetyltransferase 7): involved in, IEA

GO term: response to actinomycin D
Any process that results in a change in state or activity of a cell or an organism (in terms of movement, secretion, enzyme production, gene expression, etc.) as a result of an actinomycin D stimulus.
Identifier: GO:0072716
Parent terms: is a response to antibiotic; is a response to nitrogen compound; is a response to oxygen-containing compound
